HIVEP1 (HIVEP zinc finger 1)
Homo sapiens, DoRothEA, low-confidence levels D and E

Confidence scale: A (highest, curated) to E (lowest, predicted from motifs or co-expression)

Confidence E, positive mode of regulation (230):
ABL2, ACACA, ACLY, ADAM17, ADAR, AFAP1, AHCTF1, AHR, AK4, AKAP13, AMOTL1, ANKRD12, ANKRD17, ANO6, APOL6, ARAP2, ARF6, ARHGEF12, ARID1A, ARL13B, ASAP1, ASH1L, ASXL2, ATF6, ATG2B,
ATP11A, ATP11C, ATP2B1, ATP2B4, B4GALT5, BAZ1A, BCOR, BICD2, BIRC3, BIRC6, BMAL2, BMPR2, BMS1, BPTF, BRD4, BRMS1L, CAPRIN1, CBFB, CD44, CDK12, CDK14, CHD1, CHIC2, CHSY1, CLIP1,
CLIP2, CLTC, CMTM6, CRK, CRYBG3, CSNK1A1, CTNNA1, CTNND1, CTTNBP2NL, CUL3, CYB5R4, DCAF1, DCAF12, DDX3X, DENND4A, DPY19L1, EIF2S1, EPC2, ERAP1, ETFB, ETS1, EXT1, FAM114A2, FBH1, FBXO11,
FBXW11, FMC1, FNDC3B, GFOD2, GNE, GNL3L, HEATR1, HIPK1, HIVEP2, HIVEP3, HNRNPF, HNRNPH2, HRH1, HUWE1, IFI16, IFNAR2, IL13RA1, IL1RAP, IL4R, IL6ST, INO80, IQGAP1, ITCH, ITPRIPL2, JAK1,
JMJD1C, KAT6A, KBTBD2, KCTD20, KDM1B, KLHL18, KLHL5, KMT2C, KMT2E, KRAS, MACF1, MAK16, MAP4K4, MAPRE1, MCMBP, MCTP1, MCUB, MDFIC, MED1, MED13, MEX3C, MFAP3, MFHAS1, MOB1A, MPRIP,
MTPN, MTRR, MYCBP2, MYO1E, NAA15, NCOA7, NEMF, NFAT5, NFKB1, NIPBL, NOM1, NRIP1, NUDCD1, NUFIP2, NUP153, NUP205, NUP98, OSBPL8, OTUD4, PAK2, PAPPA, PATL1, PDZD8, PEAK1, PITPNB,
PLEKHG1, PMM1, PNPLA8, PPP2R5E, PPP3CA, PRDM2, PRDM4, PRKDC, PRRC2C, RAB3GAP2, RAB3IP, RALA, RBBP8, RBMXL1, RELL1, RIF1, RIGI, RNF111, RNF169, RNF6, RNGTT, RPS6KA3, SCAF4, SETD2, SETX,
SH3PXD2A, SH3RF1, SHOC2, SLC17A5, SLC71A1, SLC9B2, SLK, SMARCC1, SNX9, SP110, SPEN, SPRED1, SPTLC1, SPTY2D1, SSH1, STARD3NL, STAU1, STIM1, STK24, STRN, SUV39H2, SYNE2, SYNJ1, SYNJ2, TAF2,
TAF4B, TASOR2, TCF20, TIFA, TNFRSF1A, TOP1, TP53, TP53BP2, TRAF3IP2, TRAPPC10, TRIM44, TRRAP, UAP1, UBE2Z, UBQLN1, UBR5, UGDH, USP34, USP37, USP9X, WAPL, WDFY1, WDR82, XRN2, YES1,
YWHAG, ZC3H15, ZNF217, ZNF800, ZNFX1
